# PMC7672319-mmc1.xlsx-WNTorFZD MSigDB62 unrestricted-LABBE WNT3A TARGETS DN

Organism: Homo sapiens
Source: Enrichr library Rummagene signatures
Set type: gene sets mined from supplementary tables of open-access papers
Resource: https://rummagene.com/

Labelled down (100):
SKIC3, HDGFL1, TOLLIP, CFC1B, CHEK1, OPRM1, MR1, CYP2J2, CASP7, LHX9, MMP24, ITM2A, CYP4A22, HPGD, SIGLEC6, PRKCB, CNR2, BEX2, GPR19, NRK, CDH11, INSM2, GML, VNN1, PPARD,
CCL20, CYP3A43, LDHB, SPAM1, RAB33A, DHRS3, TMEM132A, SCG2, CYP3A5, VCAM1, DCT, EZH1, ORC2, MUSK, CD14, SLC27A2, GNG4, CBLN3, DNASE2B, MMP13, HEY1, MAL, TLR5, PTER, FBXW12,
ASS1, CHRNA7, FLT3, TGM3, CFC1, FGF7, TSHZ1, PANK1, TNFAIP2, PGK1, SLC30A1, CD33, KRTAP8-1, TNFRSF1B, TCL1A, SEMA5A, ERBB3, TXNIP, LGALS4, CYP4A11, TTR, SEMA3B, SLC12A1, HEBP1, BEX1,
EMP1, CLDN11, SLC37A4, TGFBR2, FMR1, GREM2, CHRFAM7A, MAP4K2, ABCC9, B3GALT1, DGAT1, ZSCAN12, NAB1, H1-2, GRIN2A, CFH, SERPINA1, FOXN1, C3AR1, S100A6, HAO1, UGCG, PTS, NDRG1, FLT1

Study: PMC7672319
